Phenotype: Pseudohypoparathyroidism
Organism: Homo sapiens
Source: Human Phenotype Ontology gene annotations
A condition characterized by resistance to the action of parathyroid hormone, in which there is hypocalcemia, hyperphosphatemia, and (appropriately) high levels of parathyroid hormone.
Identifier: HP:0000852
Parent terms: is a Abnormality of the parathyroid physiology

Genes with this phenotype in their diseases (4):
- GNAS (GNAS complex locus): pseudopseudohypoparathyroidism (OMIM:612463); pseudohypoparathyroidism type 1C (OMIM:612462, 6/6); pseudohypoparathyroidism type 1B (OMIM:603233); 4 more
- GNAS-AS1 (GNAS antisense RNA 1): pseudohypoparathyroidism type 1B (OMIM:603233)
- PRMT7 (protein arginine methyltransferase 7): Short stature-brachydactyly-obesity-global developmental delay syndrome (ORPHA:464288, occasional); short stature-brachydactyly-obesity-global developmental delay syndrome (OMIM:617157, 2/6)
- STX16 (syntaxin 16): pseudohypoparathyroidism type 1B (OMIM:603233); Pseudohypoparathyroidism type 1B (ORPHA:94089, obligate)
